Curated Gene Ontology annotations of one organism
Evidence codes: EXP inferred from experiment

extracellular region (cellular component, GO:0005576)
- P60208 (Potassium channel toxin alpha-KTx 15.3): located in, EXP PMID:12473099
- P56215 (Potassium channel toxin alpha-KTx 8.1): located in, EXP PMID:8985784
- P24662 (Potassium channel toxin alpha-KTx 3.1): located in, EXP PMID:1730708
- P0DPT3 (Beta-toxin Am IT): located in, EXP PMID:26109302
- P31719 (Potassium channel toxin alpha-KTx 5.2): located in, EXP PMID:8385026
- Q7YXD3 (Alpha-toxin Amm8): located in, EXP PMID:12911331
- P01498 (Peptide P2): located in, EXP PMID:3992595
- P0C911 (Alpha-toxin): located in, EXP PMID:18243273

Organism: Androctonus mauritanicus mauritanicus
